Organism: Mus musculus
Source: miEAA, miRBase Cluster precursor

microRNAs (3):
- mmu-mir-144
- mmu-mir-451a
- mmu-mir-451b

microRNA set: chr11 78073005 78073241
